Gene set: TYK2
Species: Homo sapiens
Database: Harmonizome dataset PhosphoSitePlus Substrates of Kinases
Description: tyrosine kinase 2. This gene encodes a member of the tyrosine kinase and, more specifically, the Janus kinases (JAKs) protein families. This protein associates with the cytoplasmic domain of type I and type II cytokine receptors and promulgate cytokine signals by phosphorylating receptor subunits. It is also component of both the type I and type III interferon signaling pathways. As such, it may play a role in anti-viral immunity. A mutation in this gene has been associated with hyperimmunoglobulin E syndrome (HIES) - a primary immunodeficiency characterized by elevated serum immunoglobulin E. [provided by RefSeq, Jul 2008] (NCBI Entrez Gene Database, 7297)
Link: http://www.ncbi.nlm.nih.gov/gene/7297
Set type: kinase
Association: substrate-kinase associations from low-throughput or high-throughput phosphoproteomics data
Measurement: association by data aggregation

Genes (6):
RACK1, IL13RA1, SIVA1, IFNAR1, TYK2, KLF10
